indeterminate
Homo sapiens, Harmonizome dataset GeneRIF Biological Term Annotations

Set type: biological term
Association: gene-biological term associations from literature-supported statements describing functions of genes
Measurement: association by literature curation

Genes (14):
- MIR328 (microRNA 328)
- LECT2 (leukocyte cell derived chemotaxin 2)
- CD4 (CD4 molecule)
- BRAF (B-Raf proto-oncogene, serine/threonine kinase)
- MIR21 (microRNA 21)
- AR (androgen receptor)
- FOXP3 (forkhead box P3)
- ERBB2 (erb-b2 receptor tyrosine kinase 2)
- MIR222 (microRNA 222)
- IL2RA (interleukin 2 receptor subunit alpha)
- MIR197 (microRNA 197)
- LGALS3 (galectin 3)
- SERPINA1 (serpin family A member 1)
- HTT (huntingtin)
